Organism: Xenopus tropicalis
Source: Alliance of Genome Resources disease annotations
Evidence codes: IEA electronic annotation

Associated genes (2):
- hif1a (hypoxia inducible factor 1 subunit alpha): implicated via orthology, IEA based on Hif1a (Mmu)
- pygm (phosphorylase, glycogen, muscle): implicated via orthology, IEA based on PYGM (Hsa), Pygm (Mmu)

Disease: glycogen storage disease V
A glycogen storage disease that is characterized by onset of exercise intolerance and muscle cramps in childhood or adolescence and that has material basis in homozygous or compound heterozygous mutation in the PYGM gene, which encodes muscle glycogen phosphorylase, on chromosome 11q13.
Identifier: DOID:2746
Synonyms: glycogenosis 5; glycogen storage disease 5; Glycogen Storage Disease Type 5; glycogen storage disease type V; GSD5; GSD V
Parent terms: is a autosomal recessive disease; is a glycogen storage disease
